# Self-reported angina 20002 1074

Organism: Homo sapiens
Source: Enrichr library UK Biobank GWAS v1
Set type: genes mapped to variants associated with a trait
Resource: https://www.ukbiobank.ac.uk/tag/gwas/

Genes (21):
- MRPS6 (mitochondrial ribosomal protein S6)
- AGPAT4 (1-acylglycerol-3-phosphate O-acyltransferase 4)
- PCSK9 (proprotein convertase subtilisin/kexin type 9)
- STEAP1B (STEAP family member 1B)
- CDKN2B (cyclin dependent kinase inhibitor 2B)
- ADAMTS7 (ADAM metallopeptidase with thrombospondin type 1 motif 7)
- SPAST (spastin)
- EDNRA (endothelin receptor type A)
- TCF21 (transcription factor 21)
- LPA (lipoprotein(a))
- LPL (lipoprotein lipase)
- PHACTR1 (phosphatase and actin regulator 1)
- ZNF652 (zinc finger protein 652)
- COL4A1 (collagen type IV alpha 1 chain)
- IL1RAPL1 (interleukin 1 receptor accessory protein like 1)
- CELSR2 (cadherin EGF LAG seven-pass G-type receptor 2)
- PDGFD (platelet derived growth factor D)
- IGF2R (insulin like growth factor 2 receptor)
- FES (FES proto-oncogene, tyrosine kinase)
- APOE (apolipoprotein E)
- ABI3 (ABI family member 3)
